Transcription factor: ZNF705D (zinc finger protein 705D)
Species: Homo sapiens
Database: ChEA3 tissue library, lung
Content: genes co-expressed with the factor in samples of this tissue

Co-expressed genes (300):
AC140725.8, DMRTB1, GOLGA2P6, IRGC, LMX1A, AC115115.4, DUTP4, SLC25A5P9, KLF8P1, CBX1P5, MEP1AP4, IGKV3OR22-2, RP11-51E20.1, AC110754.3, RP5-964H19.2, OR4K5, CST8, RPL6P21, RP11-558F24.2, RP1-131F15.2, KYNUP3, RP11-959F10.5, EPO, ACTG1P16, BOD1L2,
RPL29P2, SLC29A4P1, MTND5P28, AC006987.6, RP11-527L4.9, SERPINE3, FAM197Y9, CENPUP2, LCE1B, POU5F1P5, RPL23AP22, TECTB, AF165138.7, CH507-42P11.1, RPS6P21, AC092638.2, GJA1P1, CACNG3, RP11-638L3.4, IPO8P1, AC013470.8, NRBF2P4, GAN, GOLGA8S, AC002310.17,
CRB1, RBMY2FP, PRR9, KLF15, ERLIN2, PAX2, AICDA, LCNL1, REXO1L6P, SPRR2E, LRRC63, RP5-928E24.4, OR8B5P, ANKRD20A7P, ENTPD8, LMOD2, CHRNA4, ABHD17AP6, RP11-329N22.2, RASA4B, ARK2C, AC004019.10, GDF7, SRRM3, ADAM20P1,
HS3ST3B1, OR7E148P, IBA57, ADCYAP1R1, SHC1P2, PGAM1P11, FAM110D, ZNF688, SSX5, RUNDC3B, PPIAP19, FOXI2, FOXB1, MAFA, SYCP3, TBR1, GRIA4, CTD-2062F14.2, RP11-722G7.1, IFNL3P1, RIPPLY3, NTNG2, UCN3, GAD2, NOVA1,
CFHR3, STAR, RP11-350E12.5, ZNF285, UBE3D, NUTM2G, RPS2P45, RPS26P47, GRID2, SPINK13, ADRB1, ADAMTS18, ASTN1, KCNK10, FIS1, SLITRK2, AKR1C8, RP1-296G17.3, ADPRHL1, POM121L9P, RP11-123C21.2, RBBP8P1, CELF5, ASGR1, CYP3A4,
ZNF284, ANKRD34A, ALG14, ATP8A2, TMPRSS11B, ABC7-42418200C9.1, SYT12, CDH4, AC007040.11, SPMIP5, SLITRK3, MSX1, PSD4, PCBD2, FAM181B, RP11-5A19.5, GPT, AFMID, RPL37AP1, ZNF492, MIR9-1HG, KB-1980E6.2, AC074141.3, UBTFL11, ZIC1,
TRMT9B, CICP27, OPRK1, TMEM41A, RP11-350G24.2, PLA2G3, CDK4P1, BCL10, CDHR2, MOBP, RP11-503N18.5, TCEANC, SLC25A48, SENP2, RP11-766F14.2, RP11-12A20.7, AC083899.1, SLC5A5, WSCD2, AC002429.5, PAK5, SUMO2P17, GARNL3, CRIPT, NPM2,
STRN3, LILRA5, PROSER3, AFF2, SCLY, RND2, TLCD2, DNAJB5P1, MAS1, RNF150, USP27X, PPIAL4G, FRMPD3, DSTNP1, CCNDBP1, AC008686.1, RP11-628J14.1, CCDC192, WBP11P1, RP11-324H7.1, GCM1, SKIDA1, CFAP251, CSRP3, PGLYRP2,
JAKMIP2, OSTM1, CCDC121, RP11-69H7.2, RP11-333E13.4, FAM180B, LAMB4, FANCD2, ZNF414, TEX2, AQR, GABRA4, CPEB1, NPFFR1, PEAK3, NIFKP4, EBF1, NPB, SLC26A4, RPL7P41, RP1-34L19.1, RP11-1348G14.1, ZNF286B, GPLD1, FKBP9P1,
DPF1, IPO5P1, AC004386.4, HAUS2, CXXC4, FUT2, C2orf68, DLG2, PCK1, NDE1P2, CDKL1, SIX3, AMER3, CTSLP2, KCTD6, RPLP0P2, BCRP2, SALL4, RP11-252A24.2, KCTD16, CCNC, AP1S3, KDM3B, RNASE10, ACKR2,
ETV3, ZNF66, NXPH3, CRX, LGI1, CACNA1E, AC079753.4, EMX2, CNGA1, GCKR, KRTAP4-16, CORIN, POU3F2, FAM76A, TEDDM1, ABCC13, TMC1, MAPKBP1, GSG1L, CASKIN1, SLC4A1, IL1RAPL1, CSPG5, ERBB4, DAW1,
CD180, PXYLP1, DCAKD, CCDC170, RPS3AP46, GPR63, RHD, CYP4A11, BEGAIN, ATP2B2, HINT3, PMEL, HNF4A, LYPD4, CSF2RA, TCEANC2, KNG1, ANKS1B, AGBL2, SGPL1, KDM8, CTC-479C5.12, GPR35, SFI1, CACNG2
